Organism: Rattus norvegicus
Source: Rat Genome Database, Mammalian Phenotype annotations

Genes whose perturbation gives this phenotype (2):
- Lepr (leptin receptor): PMID:26537785; PMID:30278832
- P2ry2 (purinergic receptor P2Y2): PMID:19155635

Phenotype: expanded mesangial matrix
increase in the amount of mesangial matrix present in the basement membrane surrounding the glomerular capillaries that also contain the intraglomerular mesangial cells
Identifier: MP:0011353
Synonyms: accumulated mesangial matrix; expanded extracellular mesangial matrix; expanded mesangial extracellular matrix; increase in mesangial matrix; mesangial matrix expansion; thickened mesangial matrix
Parent terms: is a abnormal mesangial matrix morphology
